# Wide capital femoral epiphyses

Organism: Homo sapiens
Source: Human Phenotype Ontology gene annotations

Abnormally wide morphology of the proximal epiphysis of the femur.

Genes with this phenotype in their diseases (2):
- TBX4 (T-box transcription factor 4): coxopodopatellar syndrome (OMIM:147891)
- SMARCAL1 (SNF2 related chromatin remodeling annealing helicase 1): Schimke immuno-osseous dysplasia (ORPHA:1830, frequent)

Identifier: HP:0008784
Synonyms: Wide end part of innermost thighbone
Parent terms: is a Abnormality of the epiphysis of the femoral head
